Organism: Homo sapiens
Source: SignatureDB (Staudt laboratory)

Genes (42):
CMC2, TMEM74B, CCNE2, CDC42BPA, CENPA, COL4A2, DCK, DIAPH3, DTL, ECT2, EGLN1, ESM1, EXOC7, EXT1, FBXO31, FLT1, GMPS, GNAZ, ADGRG6, GPR180, PLAAT1, IGFBP5, KDM7A, LOC286052, LPCAT1, MCM6, MELK, MMP9, NDC80, NMU, NUSAP1, ORC6, OXCT1, PALM2AKAP2, PITRM1, PRC1, RAB6A, RFC4, SERF1A, SLC2A3, TMEFF1, TSPYL5

Set: BREASTCA 70GENE BAD
